calcium:proton antiporter activity
Dictyostelium discoideum, Gene Ontology annotations

Enables the transfer of a solute or solutes from one side of a membrane to the other according to the reaction: Ca2+(in) + H+(out) = Ca2+(out) + H+(in).

Identifier: GO:0015369
Synonyms: calcium:hydrogen antiporter activity
Parent terms: is a calcium:monoatomic cation antiporter activity; is a metal cation:proton antiporter activity
Aspect: molecular function
Evidence codes: IBA biological aspect of ancestor; IEA electronic annotation

Genes annotated directly (3):
- DDB_G0278609 (hypothetical protein): enables, IBA; IEA
- DDB_G0286639 (hypothetical protein): enables, IBA; IEA
- CAX1 (DUF307 family protein): enables, IBA; IEA
